Organism: Mus musculus
Source: Mouse Genome Informatics, Mammalian Phenotype annotations of single-gene genotypes

Genes whose perturbation gives this phenotype (2):
- Slc12a2 (solute carrier family 12, member 2): Slc12a2<em1Dlp>/Slc12a2<em1Dlp> PMID:31655271
- St6galnac1 (ST6 (alpha-N-acetyl-neuraminyl-2,3-beta-galactosyl-1,3)-N-acetylgalactosaminide alpha-2,6-sialyltransferase 1): St6galnac1<em1Len>/St6galnac1<em1Len> PMID:35303419

Phenotype: abnormal mucous gland physiology
any functional anomaly of any exocrine gland in which the principal secretory cells are mucus-secreting cells; mucus is a slippery secretion with lubricating or protective function produced by, and covering, mucous membranes; mucous fluid is typically produced from cells found in mucous glands, but may also originate from mixed glands, which contain both serous and mucous cells; mucous cells secrete products that are rich in glycoproteins and water; mucus is a viscous colloid containing antiseptic enzymes (such as lysozyme), immunoglobulins, inorganic salts, proteins such as lactoferrin, and glycoproteins known as mucins that are produced by goblet cells in the mucous membranes and submucosal glands
Identifier: MP:0014030
Synonyms: abnormal glandula mucosa physiology; abnormal muciparous gland physiology; abnormal mucousal gland physiology; abnormal mucus-secreting gland physiology
Parent terms: is a abnormal exocrine gland physiology
